Gene list: PMC4428506-13023 2015 235 MOESM1 ESM.pdf-2-MINK1 MINK1
Species: Homo sapiens
Database: Enrichr library Rummagene kinases
Study: PMC4428506
Set type: gene sets mined from supplementary tables of open-access papers
Resource: https://rummagene.com/

Genes (17):
- SCNN1A (sodium channel epithelial 1 subunit alpha)
- SMS (spermine synthase)
- EVC (EvC ciliary complex subunit 1)
- FRMPD4 (FERM and PDZ domain containing 4)
- PRSS37 (serine protease 37)
- NBEAL2 (neurobeachin like 2)
- CASZ1 (castor zinc finger 1)
- FAT3 (FAT atypical cadherin 3)
- ERCC4 (ERCC excision repair 4, endonuclease catalytic subunit)
- MINK1 (misshapen like kinase 1)
- RP1L1 (RP1 like 1)
- CUBN (cubilin)
- MST1L (macrophage stimulating 1 like (pseudogene))
- SCAPER (S-phase cyclin A associated protein in the ER)
- REN (renin)
- MST1 (macrophage stimulating 1)
- AGRN (agrin)
